Organism: Homo sapiens
Source: miEAA, NPInter mature

microRNAs (2):
- hsa-miR-4782-5p
- hsa-miR-219a-5p

microRNA set: AC007682.1
